regulation of programmed cell death
Homo sapiens, Harmonizome dataset GO Biological Process Annotations 2023

Any process that modulates the frequency, rate or extent of programmed cell death, cell death resulting from activation of endogenous cellular processes. (Gene Ontology, GO_0043067)

Link: http://amigo.geneontology.org/amigo/term/GO_0043067
Set type: biological process
Association: gene-biological process associations from curated gene annotations
Measurement: association by literature curation

Genes (196):
USP17L6P, STK26, FBXO10, CALR, YEATS4, RAF1, USP17L8, DAPK3, NAIP, NUP62, REST, USP17L18, EPC2, ATM, MALT1, USP17L4, IFT57, MCM2, CD3E, NTRK1, RUVBL1, LGALS1, FYN, SIRT1, PEPD,
STYK1, USP17L2, DPP8, DDX42, CITED1, OSGIN1, HIP1, APAF1, GLS2, ALB, SEPTIN4, BNIP3, USP17L21, USP17L1, HSP90AA1, TRIM24, IKZF3, CIDEC, BIRC3, TOMM70, MEAF6, HAX1, USP42, ACTN2, PLK5,
NF2, POU4F1, ACTL6A, BRD8, SGK1, RUVBL2, VPS72, SLC39A7, AGT, TM7SF3, BIK, BCL2L2, PTPN6, USP17L7, PAX2, ACER3, SKP2, ACTN3, ANP32CP, OLFM4, RIPK3, NOP53, PAX8, ACTN1, BNIP3L,
DAPK1, USP17L13, LRP8, BIRC7, POU4F2, APEX1, CCNL2, USP17L15, TRRAP, PRDX2, USP17L22, USP17L5, DYNAP, ING3, RARG, ACTB, OMA1, STAT1, XIAP, CRYAB, ZBTB7A, RSL1D1, CLU, BECN1, LRRK2,
MAGED1, MOAP1, BCL3, MARK4, TNFRSF25, TARDBP, RTKN, IRF3, PSMC5, BAX, USP17L24, VCP, ZDHHC17, ACTN4, HTATIP2, XPNPEP1, FLT3, EP400, ANP32E, CDK5, ALK, BEX1, TNF, USP17L20, ALPK2,
ANP32B, KAT5, RIPK1, RBM25, BMP4, USP36, AKT1, BIRC2, CIDEA, USP17L12, TMEM109, PINK1, HS1BP3, NME2, TIGAR, PRKN, MORF4L1, BRMS1, TNFSF9, DMAP1, GAS1, TRAF2, JAK3, NME1, NTF3,
TPT1, RPS3, PHB1, TOX3, FBXO11, PHLPP1, USP17L11, LCMT1, USP17L3, ETFA, CASP6, ABL2, SOX9, MAP3K20, FAS, ANP32A, DAPK2, AKT1S1, CIDEB, NAE1, FANK1, MBTD1, WFS1, AMIGO2, MORF4L2,
CTSB, MECOM, BCL2L11, MRGBP, DFFA, ACER2, TGM2, KANK2, TNFRSF10B, ABL1, PLSCR3, USP17L17, NME2P1, RTN4, DPP9, BCAR1, CXCL10, USP17L19, ASAH1, TP53, EPC1
